metal resistance: decreased (calcium(2+))
Nakaseomyces glabratus CBS 138, Candida Genome Database phenotype annotations

Parent terms: is a metal resistance: decreased

Genes whose perturbation gives this phenotype (1):
- KEX2 (kexin KEX2): null, haploid, classical genetics PMID:11580846
